solute:monoatomic cation symporter activity
Homo sapiens, Harmonizome dataset GO Molecular Function Annotations 2023

Catalysis of the transfer of a solute or solutes from one side of a membrane to the other according to the reaction: solute(out) + cation(out) = solute(in) + cation(in). (Gene Ontology, GO_0015294)

Link: http://amigo.geneontology.org/amigo/term/GO:0015294
Set type: molecular function
Association: gene-molecular function associations from curated gene annotations
Measurement: association by literature curation

Genes (13):
- SLC39A6 (solute carrier family 39 member 6)
- SLC33A2 (solute carrier family 33 member 2)
- SLC39A10 (solute carrier family 39 member 10)
- SLC39A4 (solute carrier family 39 member 4)
- SLC5A10 (solute carrier family 5 member 10)
- SLC33A1 (solute carrier family 33 member 1)
- SLC11A2 (solute carrier family 11 member 2)
- SLC6A20 (solute carrier family 6 member 20)
- SLC39A12 (solute carrier family 39 member 12)
- SLC39A5 (solute carrier family 39 member 5)
- SLC39A8 (solute carrier family 39 member 8)
- CTNS (cystinosin, lysosomal cystine transporter)
- SLC39A14 (solute carrier family 39 member 14)
